# response to calcium ion

Organism: Arabidopsis thaliana
Source: Gene Ontology annotations
Aspect: biological process
Evidence codes: IBA biological aspect of ancestor; IDA direct assay; IEP expression pattern; IMP mutant phenotype

Any process that results in a change in state or activity of a cell or an organism (in terms of movement, secretion, enzyme production, gene expression, etc.) as a result of a calcium ion stimulus.

Genes annotated directly (23):
- AT1G12080 (Vacuolar calcium-binding protein-like protein): acts upstream of negative effect, IEP PMID:17145720
- AT1G62480 (Vacuolar calcium-binding protein-like protein): acts upstream of negative effect, IEP PMID:17145720
- AT3G59370 (Vacuolar calcium-binding protein-like protein): acts upstream of negative effect, IEP PMID:17145720
- CAX3 (cation exchanger 3): acts upstream of or within, IMP PMID:16055687
- CIPK5 (CBL-interacting protein kinase 5): involved in, IEP PMID:34456948
- CML43 (calmodulin like 43): involved in, IDA PMID:24102643
- CNGC10 (cyclic nucleotide gated channel 10): involved in, IEP PMID:34456948
- CNGC15 (cyclic nucleotide-gated channel 15): involved in, IEP PMID:34456948
- CPK16 (calcium-dependent protein kinase 16): involved in, IEP PMID:34456948
- CPK18 (calcium-dependent protein kinase 18): involved in, IEP PMID:34456948
- CPK31 (calcium-dependent protein kinase 31): involved in, IEP PMID:34456948
- CSI1 (binding protein): involved in, IMP PMID:22427339
- GORK (gated outwardly-rectifying K+ channel): involved in, IEP PMID:34456948
- GSL8 (glucan synthase-like 8): acts upstream of or within, IMP PMID:36349239
- IQD13 (IQ-domain 13): involved in, IEP PMID:34456948; IBA
- IQD14 (IQ-domain 14): involved in, IBA
- IQD20 (IQ-domain 20): involved in, IDA PMID:16368012; IBA
- IQD23 (IQ-domain 23): involved in, IEP PMID:34456948; IBA
- IQD24 (IQ-domain 24): involved in, IBA
- PCAP1 (plasma-membrane associated cation-binding protein 1): acts upstream of or within, IDA PMID:22209764 | involved in, IBA
- SIP3 (SOS3-interacting protein 3): involved in, IEP PMID:34456948
- SIP4 (SOS3-interacting protein 4): involved in, IEP PMID:34456948
- TCH2 (EF hand calcium-binding protein family): acts upstream of or within, IEP PMID:1373491

Further genes annotated to more specific terms (21):
AT3G59780 CBL1 SOS3 CBL2 CBL5 CBL9 CAM1 CBL3 CAM8 CAM9 HSP81-3 BON3 CBL7 CBL8 CaS CAM7 AT5G61910 BON2 CBL6 BON1 CBL10

Identifier: GO:0051592
Synonyms: response to Ca2+ ion
Parent terms: is a response to metal ion
Child terms with annotated genes: detection of calcium ion (14); cellular response to calcium ion (7)
